Organism: Homo sapiens
Source: GenCC gene-disease validity submissions

Genes (1):
- ZNF513 (zinc finger protein 513): limited (unknown, Labcorp Genetics (formerly Invitae)) PMID:276064 PMID:20227676; moderate (autosomal recessive, PanelApp Australia) PMID:20797688

Disease: retinitis pigmentosa 58
Identifier: MONDO:0013328
